Organism: Homo sapiens
Source: miEAA, NPInter mature

microRNAs (14):
- hsa-miR-378f
- hsa-miR-422a
- hsa-miR-378i
- hsa-miR-302a-3p
- hsa-miR-369-3p
- hsa-miR-378e
- hsa-miR-378a-5p
- hsa-miR-371a-3p
- hsa-miR-378h
- hsa-miR-378d
- hsa-miR-378b
- hsa-miR-378c
- hsa-miR-302b-3p
- hsa-miR-338-3p

microRNA set: NONHSAG040185
